Organism: Xenopus tropicalis
Source: Gene Ontology annotations
Aspect: molecular function
Evidence codes: IBA biological aspect of ancestor

Genes annotated directly (1):
- nudt22: enables, IBA

GO term: GDP-mannose hydrolase activity
Catalysis of the reaction: GDP-mannose + H2O = GMP + mannose-1-phosphate.
Identifier: GO:0052751
Parent terms: is a pyrophosphatase activity
